Relations of Homo sapiens CAPS in MSigDB transcription factor motif sets, through Pathway Commons

CAPS has its expression controlled by ATF2; CEBPG; NFIL3.